ftt-2
Caenorhabditis elegans, WormEnrichr library PPI Hubs BioGRID 2018

Set type: interaction partners of the named gene

Genes (12):
cyp-13A2, emb-30, uso-1, gip-1, let-756, tbg-1, zyg-11, mat-1, F08G2.5, tap-1, mat-3, sli-1
